PMC4288173-supp Gku1278 nar-02107-v-2014-File010.xlsx-Down In All Samples-Down In Cytoplasmic Nuclear
Homo sapiens, Enrichr library Rummagene signatures

Study: PMC4288173
Set type: gene sets mined from supplementary tables of open-access papers
Resource: https://rummagene.com/

Labelled down (1102):
RGS20, IARS1, APCDD1, NPL, PSMG1, ETV5, FADS1, ZNF76, OPA3, MEAK7, RAB28, SLC35B2, LY6K, TIRAP, HOXC6, CA12, MIPEP, SLC1A3, DPM2, ASF1B, ITFG2, CIRBP, TEX264, CENPS-CORT, WLS,
VAX1, DPYSL5, PKIG, PTDSS1, MMACHC, DPM3, ABTB2, NQO1, MTHFSD, NOL3, ECE2, GNG5, CNOT4, ZNF771, MAFA, TCAIM, CALM1, CRTAP, ANGEL1, RNF41, CCDC92, METTL13, DDT, DAZAP1, GLRX2,
SIX1, PITPNC1, PELI3, CHURC1, SLC7A8, PIN1, PKP4, CTSB, TSACC, OXLD1, ASTN2, IP6K2, TSPAN9, IDH2, GLA, ID3, ADH5, EFNB3, VKORC1, MRPL12, MICU1, PALM, DCTN5, UBE3D, CENPO,
COA4, DACH1, BAG2, SLC25A43, KDELR3, PRR7, MED20, OTUD5, CITED4, CBR3, GDF1, NHEJ1, FOXD1, BTD, GLMP, CYREN, FHL1, RRS1, BARX2, FBXO22, NDRG3, TMEM53, COA7, RBM3, DGAT2,
MGLL, RPUSD1, KCNG1, SQLE, VAX2, TSPAN7, DCTPP1, PACC1, RBM19, LAS1L, FAM86B2, COPZ1, TRIB2, ETFB, METTL23, PPA2, DET1, FOXD2, NHP2, JMJD4, GALE, PFN2, SPATA33, PLLP, SECTM1,
ELP6, GMPR, CMTM7, SMIM29, GPR160, SYT17, TSPAN31, HOXC8, IGF2BP2, EXTL2, GNPDA1, MARS2, DIABLO, COCH, FAAP100, ALKBH1, SLC25A13, UQCR11, MCCC2, UQCC2, KNSTRN, SLC29A4, ARF3, NELFCD, TPMT,
ALDH3A2, BAX, GTF2A2, MED29, GPR162, TMEM37, EMC4, ACLY, LY6E, TMEM218, JUND, LRRC20, HGSNAT, DESI1, ITPRIPL1, GM2A, NUDT7, GYPC, METTL1, SEC22B, SUSD3, IFT27, SLC20A1, BAMBI, AIF1L,
EBP, DNPH1, REX1BD, ST3GAL3, GDPGP1, MSX2, POLR3D, PIGU, TPD52L1, CHCHD4, CMIP, USB1, GNB1L, SLC16A2, ZDHHC24, RARG, PSME3, HNRNPA1, EMX2, TMEM177, HSPE1, CNIH4, MDK, ACTA2, CLBA1,
NLRX1, GSTZ1, KDM1B, WASF1, PEX19, NOPCHAP1, SALL2, CBARP, PDCD2, CCDC97, TAX1BP3, DLX1, HOXB9, NDUFB5, TSEN2, PAQR7, AGAP3, SRXN1, CHST7, DEPP1, SLC30A6, SLC61A1, ZFAND5, PRAF2, STX17,
FKBP1A, PPDPF, LYRM1, NIT2, MRRF, IQCK, XXYLT1, ENTREP3, TRAPPC9, HMGA1, ARHGEF39, ARFIP2, UBE2C, PNPO, NKX2-2, TST, TMEM127, SIX3, EARS2, SYN2, EME2, PA2G4, SYNGR2, EMB, HNRNPC,
CHRAC1, URM1, PRKAG1, VPS25, SLC6A8, RGS16, RHBDL3, AADAT, BORCS8-MEF2B, CNRIP1, SLIRP, DARS2, FADD, TPGS2, SLC16A10, TMEM97, PAQR8, GTF2H5, PPIC, PRR13, TOX2, ABHD14A, RTN4RL2, NXN, FAR2,
CSF1, TTLL1, MRPL39, NHERF1, HYKK, POLL, RRM2, RIDA, EFHD1, PLPP7, GSTM3, SPSB4, SLC38A6, DDX18, IDH3A, R3HDM2, SMIM12, NFATC1, SPSB2, CPLANE2, ARID5A, NKAIN1, NREP, ADIPOR1, SLC35F6,
RPS27A, PLPPR2, BOLA3, TEX19, BBLN, R3HDM1, POPDC3, RPL36A, GPX3, MEF2B, DDIT4, NIT1, PPP1R3F, ARHGDIA, WDR25, GAR1, UQCRQ, SOBP, H1-10, AGPAT2, PYCR3, PANX2, SUGCT, VMA12, GTF2I,
WHRN, LDOC1, NRN1, SMOC1, LAMP2, SUOX, LAMTOR1, FXYD6, ADD2, PTGR3, SERPINE2, QPRT, RASL11A, RFLNB, NDUFAF8, PLAC1, ROBO1, PTGES2, FARSB, SMUG1, PEMT, CYSRT1, RTN3, EGLN3, SNRPB2,
ATOH8, ELOVL1, EYA4, NFIC, RPL39L, SYNDIG1, ANO10, ITPK1, RPE, DFFA, IGF2BP1, CEBPB, VAC14, NME5, NECTIN1, BORCS8, VDAC2, BOLA2, WNT10B, USF1, EPHA8, RGMA, TLCD1, CCDC85B, UBE2QL1,
BLOC1S1, DYNC2LI1, MMP17, RRP36, HNRNPA1L2, LAYN, COMMD3, LACTB2, KRTCAP2, UCP2, HNRNPCL4, KRIT1, STOX1, RHBDD2, DNAJC19, TUBA1C, BCCIP, NIPSNAP1, RAB20, KLHDC4, TRAPPC5, RNF170, METTL9, ADI1, DEF8,
MOCS3, CENPS, PIGW, TIGD5, E2F5, PPT1, ARL2, SPRYD4, FUCA2, SLC16A13, UBFD1, TXN, TNFSF9, RAB36, PTMA, CRYL1, RPEL1, TBL2, DIPK1A, TUBGCP4, CUTC, MIEN1, TXN2, FUOM, NPTX2,
NXPH4, COLEC12, CHMP6, ID4, CHCHD10, HACD1, DCAKD, AP5S1, ADGRG2, KCNQ2, GPRC5B, FOXO4, IGFLR1, CCDC3, DPAGT1, PPP1R14C, CST3, NCAM1, PNP, CTNS, STX8, OLA1, SLC35A4, INO80B, EI24,
AVEN, MAGIX, EIF4EBP1, RPL15, CBS, ATP6V0E2, SLC22A23, AOPEP, OIP5, TROAP, BOLA2B, TWIST2, CRABP2, PGLS, FKRP, CYBC1, CRLF1, HOXB6, FXN, MANBAL, CCDC86, TP53I11, HNRNPCL1, RNF121, KIAA0319L,
ZNF213, FDX1, PTP4A3, SLC6A15, DHX32, BAHCC1, CTSC, CCDC32, FKBP1B, SLC1A1, PRRX2, KCNC4, QSOX1, CLN5, SNAPIN, WARS2, PIGP, SPG21, NDUFAF3, TMEM138, CCDC167, PFN1, SHLD1, HOXD13, MPI,
SLC29A1, HS3ST3A1, PSIP1, PCBD1, EMILIN3, SMPDL3B, FLI1, VEZT, SLC16A14, AHDC1, GRINA, TM9SF1, GLRX5, PSMB5, TMEM171, TMEM98, TMEM256, LAMTOR4, RNF26, VDAC1, RPS6KL1, PLOD2, PEF1, CREM, PDE4A,
MTFP1, PIGB, PARK7, HEBP2, HOMEZ, CYB5D2, MRPS24, CCDC71, MRPS12, LMAN2L, H2AX, TBX3, ASIC1, G6PC3, GINS4, BMP6, MPP1, LSM3, GPATCH4, TARBP2, PIERCE1, RND2, RTL8B, MYBBP1A, WT1,
POLR1E, GEMIN7, RNASEK, ANTXR1, BCL9L, SLC19A1, DERPC, ZDHHC14, TMEM266, OGG1, EIF5AL1, UROS, TWIST1, DECR1, MEPCE, CNNM2, MOCS1, LRRC34, PCK2, IL10RB, CTXN1, TIMM23B, IRAK1BP1, SPA17, GALNT16,
GINS2, SMARCD3, ETV4, MRPS16, RBPMS2, LSM10, FSCN1, RPP40, RABL6, SCAMP3, AP3S2, TMEM130, RNFT2, LOXL1, USP54, SIGMAR1, TIMMDC1, DTD2, RPL23A, ARRB1, FRAT2, TEAD2, ASCC1, TESC, NSMCE1,
KCNAB2, DPP9, GDI2, CDX2, CXCL12, RPS29, NRDC, ORAI1, PSMB3, SUMF2, IGSF3, LRP10, CYB561A3, FZD9, LBX1, METTL5, SLC50A1, CTBP2, KLHL22, HS1BP3, GNG4, PSMD11, ATF7, MMAB, AP1S2,
GCLM, ZNRD2, NIPSNAP2, APEX2, BFSP1, TDRKH, RWDD2B, DAD1, TYSND1, PDZD11, CES2, CMBL, LRRC28, CD68, SHMT1, ANP32CP, PSMD6, SRI, RBP4, SFXN4, ATG4C, TUBB2B, EXOSC3, MYH14, PRKAR1B,
ZNHIT2, NFATC4, EN2, TBKBP1, VDAC3, FBXO44, CBX6, SAPCD2, RPS26P11, HSPA12A, CHPT1, SNRNP27, HEY2, PDGFB, ASB13, TMEM230, ZDHHC3, ACTR2, CACNA1H, MAVS, DERL1, B9D1, COA3, NUDT16, STRADA,
ISG20L2, BACE1, CNTFR, EEF2KMT, RARA, HAX1, SDCBP, PGAM1, FKBP1C, NRSN2, MRPS18C, RDH11, THTPA, HMGCL, CHAC1, ST6GALNAC3, RSL1D1, DHRS3, APEX1, FKBP4, SENP3, POLR3H, CHTF8, RANBP1, MOXD1,
PGAM4, PIGL, CENPM, GAREM2, RPL22, SDC3, EAF2, LIMD2, SZRD1, CAPNS1, RFC5, EDEM2, PRDX2, CBX4, ELOVL6, TMEM223, SIX2, PSMA3, BZW2, FAM89B, SRM, SLC38A12, HAND1, EFNA2, KLHDC9,
FUS, ABTB3, MFF, RHBDD1, UPRT, SLC10A4, ABCD1, MFSD12, WARS1, CCDC69, HSPB8, GDF11, ASAH1, SIL1, GHDC, MICOS10, VIPR1, MESP2, HNRNPD, PCOLCE2, ANP32A, PRDX6, SULT1A3, TMEM51, COL9A3,
MYD88, SULT1A4, BCL2L13, DLL3, PECR, EXD2, DUSP9, RPP25L, PDAP1, OLFM2, PDLIM2, ATP5MC1, EIF5A, PYCR1, SLC2A6, ID1, RGP1, HTRA3, PSMD1, RCC2, PDX1, SEC61A2, IFT22, RCC1L, MBTPS2,
ALDOC, MORN2, TAF10, SAMD10, HSD17B6, RHOB, RNF187, TSEN15, BRD3OS, TMEM69, RETREG2, ATF6, POMP, KCTD1, MXRA7, STX18, FDFT1, OPN3, FGF11, SNAI1, RPP30, CITED1, CXCR4, OST4, GATA2,
HIBADH, PSENEN, TCF3, PIGV, SORD, CAMK2N1, KPNB1, COTL1, BCAS3, MRPL37, DOLK, RPS26, COPRS, CTNNBIP1, UBE2NL, DIAPH1, TMEM132A, CALML4, LRTOMT, NLN, FTSJ3, CFAP300, HNRNPAB, STEAP3, SLC25A10,
STAMBPL1, SULT1A2, RPL39, COX11, COL26A1, RTL8A, NDRG2, OAF, AP2S1, HOXB2, TIMCC, RITA1, SLC6A9, CDC42EP2, LNP1, MRPS25, IFNAR2, CYB561D2, PDE3B, NAA40, EIF4EBP3, ALG8, MRPS11, ZMIZ2, SLX9,
BTBD2, FLYWCH2, ZNF358, PCYT1B, PSMB2, EMG1, FTO, INHBB, COMMD9, FKBP5, POLA2, SDHD, PRPS1, ADGRL1, MRPL20, ANAPC7, SNX33, NRTN, ALDOA, STRADB, YIPF1, FAM110A, PRMT6, NUPR1, HNRNPCL2,
AGPAT3, TMEM109, EFCAB11, RTL8C, STMP1, COQ9, DDTL, NUTF2, TUBB2A, ABHD11, B4GALNT1, DLX4, ATP5PD, MRPL43, SLC10A3, SLIT2, ANXA11, EMILIN2, CPT1C, WDR77, PLGRKT, SNAPC3, PDE6D, CDH23, CISD3,
REEP6, TUBA4A, DLX6, ATF5, SPCS1, CMTM8, SYS1, CDKN3, OGFOD1, TMEM214, SERPINB6, SEC31A, SLC1A5, EIF4EBP2, SLC25A45, NEIL2, MSRB1, ACOT13, DTNB, SETD6, ZC3H10, PLEKHB1, RHOG, SPHK1, HMGA2,
CD276, BABAM2, AIFM2, MARCKSL1, NMB, GEMIN6, GPR153, BIN1, PSAT1, TRMT1L, NDUFV3, SYNGR1, DRC9, TMEM222, TBCCD1, HCFC1R1, DBNDD1, DDIT3, SLITRK5, SDHC, LHPP, GPN2, OSCP1, SRSF9, ZP3,
PPP2R2C, TMEM126A, IFITM3, HOXB13, LIMK1, RFC2, CHST14, SCLY, ABRAXAS1, MED28, MYO1D, ECHDC1, UBE2N, TMEM106C, CAPN5, DLX2, NUDT18, PSMG2, PHYH, NOG, PIGM, CCNH, GSK3A, FAM86B1, BORCS5,
POLD4, IQSEC2, GBA1, PPIL1, ELP4, LENG9, TPGS1, GPALPP1, CCDC8, GLRX, MPV17, CETN2, MTFR1, RTN4RL1, APOO, CHST15, KRCC1, RDH10, TOMM6, SLC43A2, DUSP18, GBGT1, RAB1B, NECAB3, RPF1,
GPR146, MIMS2, NME1, SERPING1, CREG1, FXYD6P3, LAMB1, PEX10, TIMM10, AGTRAP, HEY1, S100A4, AMACR, MFSD11, TAMM41, ADCK1, ATP5MK, TPP1, SRD5A3, CABLES2, DHCR24, DOHH, ADAMTS1, ALYREF, GPN1,
PAICS, MLF2, TMEM179B, NHERF2, NPRL3, EPN1, TMEM234, RNF115, RNF169, HOXC5, RAB1C, RPL38, TOMT, CAVIN3, VMP1, RAMP1, DRC8, ASRGL1, ZDHHC9, NOP9, U2AF2, ORMDL2, PGF, SIRPA, PON2,
DCPS, MARVELD1, OSGEPL1, NECAB2, TOMM22, HOXC13, RNF122, BBIP1, ALG6, CA2, KCTD17, GNG5B, EHD3, SMIM7, TMEM8B, KXD1, POLDIP2, SLC38A10, ACAD11, EFNA4, LRRC61, TIMM23, SMIM20, PGAP2, SULT1A1,
CHRNA5, ASNS, DLX3, TRIB1, COMMD1, MTCH2, TMEM150A, HMOX1, HIBCH, WIPF1, SPC25, PIR, ENDOD1, TRNP1, PIGN, APOC1, LDB1, SLC5A6, SPC24, ENHO, IFITM2, TSPAN18, JAGN1, CDKN2C, NT5DC1,
LRFN1, HNRNPA1L3
